Organism: Homo sapiens
Source: miEAA, NPInter mature

microRNAs (6):
hsa-miR-185-3p, hsa-miR-218-1-3p, hsa-miR-4306, hsa-miR-455-3p, hsa-miR-4644, hsa-miR-615-3p

microRNA set: SIL1
